Disease: hypertrophic cardiomyopathy 6
Species: Homo sapiens
Database: Rat Genome Database disease ontology annotations
Description: A familial hypertrophic cardiomyopathy that has material basis in heterozygous mutation in the gene encoding the gamma-2 regulatory subunit of AMP-activated protein kinase (PRKAG2).
Identifier: DOID:0110312
Synonyms: CMH6; familial hypertrophic cardiomyopathy 6; PRKAG2-related cardiomyopathy
Parent terms: is a familial hypertrophic cardiomyopathy
Evidence codes: EXP inferred from experiment; IAGP association of genotype and phenotype

Genes annotated directly (1):
- PRKAG2 (protein kinase AMP-activated non-catalytic subunit gamma 2): EXP from CTD; IAGP from ClinVar; IAGP from OMIM; 11 more
